MIR1248 (Homo sapiens): relations recorded in curated interaction databases

MIR1248 interacts with TRIM25 (BioGRID) [PMID 29117863].